Curated Gene Ontology annotations of one organism
Evidence codes: EXP inferred from experiment

propionate CoA-transferase activity (molecular function, GO:0018729)
- ANACAC_01149 (Butyryl-CoA:acetate CoA-transferase): enables, EXP PMID:16385128

Organism: Anaerostipes caccae L1-92
